negative regulation of secretion by cell (GO:1903531)
Drosophila melanogaster, FlyEnrichr library GO Biological Process GeneRIF Predicted zscore

Set type: genes predicted for the term from their co-expression with genes already linked to it

Genes (42):
- Sema1a (Semaphorin 1a)
- Inx2 (Innexin 2)
- aPKC (atypical protein kinase C)
- CtBP (C-terminal Binding Protein)
- EcR (Ecdysone receptor)
- Traf6 (TNF-receptor-associated factor 6)
- hth (homothorax)
- ab (abrupt)
- drl (derailed)
- S (Star)
- Sxl (Sex lethal)
- grn (grain)
- hid (head involution defective)
- hbs (hibris)
- nkd (naked cuticle)
- shg (shotgun)
- Nrg (Neuroglian)
- Toll-7 (Toll-7)
- en (engrailed)
- jing (jing)
- ogre (optic ganglion reduced)
- Eph (Eph receptor tyrosine kinase)
- mav (maverick)
- wg (wingless)
- AGO1 (Argonaute-1)
- nmo (nemo)
- tara (taranis)
- chn (charlatan)
- sinu (sinuous)
- noc (no ocelli)
- Ten-a (Tenascin accessory)
- emc (extra macrochaetae)
- Sema2b (Semaphorin 2b)
- dlp (dally-like)
- fz2 (frizzled 2)
- Fas3 (Fasciclin 3)
- ed (echinoid)
- rg (rugose)
- comm (commissureless)
- Cip4 (Cdc42-interacting protein 4)
- fj (four-jointed)
- trn (tartan)
